Organism: Caenorhabditis elegans
Source: WormEnrichr library GO Molecular Function AutoRIF Predicted zscore
Set type: genes predicted for the term from their co-expression with genes already linked to it

Genes (200):
abts-3, acy-2, aex-3, amt-3, apt-9, arcp-1, C03H5.6, C26D10.6, C34B4.3, cab-1, cah-2, cah-6, cal-4, ccb-1, cdka-1, cest-19, cha-1, cho-1, ckr-1, ckr-2, clh-2, clip-1, cmk-1, cpna-5, daf-37,
dgk-1, dgk-5, DH11.5, dmsr-8, dop-1, dop-2, dop-3, dop-5, drn-1, dyn-1, eat-4, egl-2, egl-21, egl-8, exp-2, F10E7.9, F19C6.3, F20D6.8, F21D12.3, F25E5.16, F28E10.1, F32B5.7, F54C9.7, F54G2.1, flp-1,
flp-9, frm-8, frpr-9, gar-1, gar-2, gbb-1, gbb-2, glb-24, glb-25, glc-3, glr-1, glr-5, gpa-7, gpcp-1, gpr-158, H01G02.3, H10E21.5, H11E01.3, ida-1, ilcr-1, inx-1, jip-1, jnk-1, K02F2.5, K05F1.6,
K09E4.4, kcnl-1, kcnl-3, kin-1, klp-4, kvs-1, kvs-3, lev-10, lgc-38, lgc-39, lgc-56, lgc-57, lgc-58, lge-1, lim-9, lron-5, madd-4, marc-5, mec-1, mec-18, mec-7, mec-9, mfsd-6, mgl-3, mpz-1,
nca-2, ncx-4, nep-11, nep-21, nhr-1, nlp-13, nlp-14, nlp-99, npr-16, npr-18, npr-2, npr-27, npr-29, npr-3, npr-7, nrsn-1, nrx-1, nssp-70, pde-1, pde-4, pdf-1, pdfr-1, pgal-1, pghm-1, pitp-1,
plc-1, pll-1, prhg-1, ptl-1, qui-1, R02D5.6, R13H7.2, rab-3, rbf-1, rga-6, rgs-6, rhgf-1, rimb-1, rpy-1, sad-1, sbt-1, scd-2, seb-3, ser-2, shk-1, shl-1, sipa-1, slo-2, snet-1, snn-1,
snt-4, sol-1, sphr-1, srsy-2, ssr-2, sue-1, sul-2, syd-1, T12A7.2, T27A10.2, T28D6.5, tag-180, tax-6, tbc-16, tbc-8, tmem-132, tom-1, tpa-1, trk-1, trp-2, twk-17, twk-43, tyra-3, ubc-17, unc-1,
unc-10, unc-103, unc-104, unc-13, unc-14, unc-17, unc-18, unc-2, unc-25, unc-36, unc-41, unc-43, unc-58, unc-7, unc-77, unc-79, unc-80, unc-9, VM106R.1, W05H12.1, Y73F8A.5, ZC443.4, ZC581.9, ZK265.7, ZK721.3

Gene set: GABA receptor activity (GO:0016917)
